# Megakaryocytes, Kidney

Organism: Homo sapiens
Source: singleCellBase
Tissue: Kidney

Markers, PMID 31604275 (1):
PF4

Papers: Spatiotemporal immune zonation of the Human kidney
